# GCUUCUU

Organism: Mus musculus
Source: miEAA, miRBase Seed family mature

microRNAs (3):
- mmu-miR-103-1-5p
- mmu-miR-103-2-5p
- mmu-miR-107-5p
